alpha-(1->3)-fucosyltransferase activity (GO:0046920)
Caenorhabditis elegans, WormEnrichr library Coexpression Predicted GO Molecular Function 2018

Set type: genes predicted for the term from their co-expression with genes already linked to it

Genes (111):
unc-37 wdr-5.1 str-115 F20D6.9 taf-11.1 hst-2 gadr-2 str-102 C50F2.1 ubq-1 dsl-1 lin-35 wee-1.1 aptf-4 abt-6 dsh-2 R02C2.1 ZK973.11 csn-2 C05E4.15 pdk-1 str-217 cdc-25.3 kqt-1 hex-4
C55A1.1 san-1 str-256 henn-1 sna-1 R10E8.5 div-1 C56G2.5 F10E7.1 F53C3.11 C27F2.10 ZK1053.7 Y9C9A.13 M04D5.1 str-92 gadr-4 atg-7 lin-53 nrde-3 fkh-3 dhhc-9 cul-1 gadr-5 eya-1 cyn-8
fbxl-2 C48D1.1 pafo-1 gbh-1 pap-2 str-99 str-136 pgp-4 str-88 fkh-5 atgl-1 Y47D3A.1 str-250 pcm-1 cdk-11.2 rsp-1 ZK430.5 gfi-3 chil-14 str-119 pigb-1 ify-1 asp-19 str-101 hasp-1
utx-1 gadr-3 lin-9 mom-4 kin-33 prp-9 rpl-12 ubc-25 pri-1 aptf-2 K05C4.9 rsa-1 rgs-7 swan-1 R09D1.13 dot-1.4 rpa-1 R04B3.2 pap-3 smu-1 nsy-7 zyg-1 str-238 ada-2 txt-2
Y116A8C.19 suf-1 BE10.3 zeel-1 twk-37 ndx-6 popl-1 bmk-1 flh-1 eef-1G W05H12.2
